Organism: Homo sapiens
Source: DisGeNET, all sources
Class: Neoplastic Process

Score 0.3 or more (131):
FLCN, EPAS1, PTEN, VHL, OGG1, PTGS2, NF2, MTOR, MITF, PIK3CA, TFE3, TP53, TSC1, BAP1, ELOC, HNF1B, SLC49A4, HNF1A, KEAP1, RNF139, ALK, SCARB1, ERBB2, GJB1, GSTM1,
GSTT1, IL6, KRT7, MET, PRCC, TGM2, TSC2, TNFSF10, ADIPOQ, SETD2, PBRM1, FLT1, GSTP1, BIRC7, IL13, BIRC5, DAPK1, ANXA4, APAF1, APRT, L1CAM, POMC, PVALB, SFRP2, SLC2A1,
ALOX5, HSPB1, IFNA2, IL4R, PAK1, SOD2, ACHE, ACY1, ALDH1A1, BCHE, CASP2, CRABP1, PGK1, RELA, KDM5C, UNC5C, NDRG1, BTG3, ALAD, ALOX12B, CAPG, CDKN2A, CNN2, CRYAB, CTSB,
CTSD, EEF2, GRB7, HARS1, HSPA9, HSPD1, IL6R, KCNMA1, KRT8, KRT32, LDHB, M6PR, MUC4, MYC, PEBP1, PDHB, RYR1, SLC5A3, MLLT10, TAGLN2, CRADD, FPGT, INPP4B, RPL14, ZNF536,
CUL7, CPQ, AKAP13, PDXDC1, SYNE2, PRAME, YIPF3, PNKD, SHANK1, LRP1B, TET2, PIDD1, AP5M1, FMN2, SPTBN4, AHNAK, LMAN2L, CARD11, NAV3, ZNF765, NLRP12, ZNF804A, CSMD3, LRRK2, ASB15,
DNHD1, FAAH2, OR4C13, VMO1, MSGN1, FAM111B

Score 0.1 to 0.3 (126):
- CYP1A1 (cytochrome P450 family 1 subfamily A member 1)
- CDKN2B (cyclin dependent kinase inhibitor 2B)
- IGFBP7 (insulin like growth factor binding protein 7)
- IGF1R (insulin like growth factor 1 receptor)
- TXNIP (thioredoxin interacting protein)
- ANXA1 (annexin A1)
- ANXA2 (annexin A2)
- PTGS1 (prostaglandin-endoperoxide synthase 1)
- AKT1 (AKT serine/threonine kinase 1)
- CCND1 (cyclin D1)
- CTNNB1 (catenin beta 1)
- FH (fumarate hydratase)
- FN1 (fibronectin 1)
- IFNG (interferon gamma)
- PPAT (phosphoribosyl pyrophosphate amidotransferase)
- SDHB (succinate dehydrogenase complex iron sulfur subunit B)
- NFE2L2 (NFE2 like bZIP transcription factor 2)
- HNF4A (hepatocyte nuclear factor 4 alpha)
- MAP2K1 (mitogen-activated protein kinase kinase 1)
- SDHD (succinate dehydrogenase complex subunit D)
- ITPR2 (inositol 1,4,5-trisphosphate receptor type 2)
- SDHA (succinate dehydrogenase complex flavoprotein subunit A)
- SDHC (succinate dehydrogenase complex subunit C)
- ZEB2 (zinc finger E-box binding homeobox 2)
- TMEM127 (transmembrane protein 127)
- APC (APC regulator of Wnt signaling pathway)
- ATM (ATM serine/threonine kinase)
- FGFR3 (fibroblast growth factor receptor 3)
- PVT1 (Pvt1 oncogene)
- STK11 (serine/threonine kinase 11)
- DLC1 (DLC1 Rho GTPase activating protein)
- BUB1 (BUB1 mitotic checkpoint serine/threonine kinase)
- BUB1B (BUB1 mitotic checkpoint serine/threonine kinase B)
- INSR (insulin receptor)
- MAX (MYC associated transcriptional regulator X)
- NRAS (NRAS proto-oncogene, GTPase)
- RET (ret proto-oncogene)
- RHEB (Ras homolog, mTORC1 binding)
- SRC (SRC proto-oncogene, non-receptor tyrosine kinase)
- COL14A1 (collagen type XIV alpha 1 chain)
- DPF3 (double PHD fingers 3)
- AXIN2 (axin 2)
- KIF1B (kinesin family member 1B)
- KLLN (killin, p53 regulated DNA replication inhibitor)
- AR (androgen receptor)
- AXL (AXL receptor tyrosine kinase)
- BCL2 (BCL2 apoptosis regulator)
- CA9 (carbonic anhydrase 9)
- CD38 (CD38 molecule)
- CD44 (CD44 molecule (IN blood group))
- CRP (C-reactive protein)
- CSF2 (colony stimulating factor 2)
- CTLA4 (cytotoxic T-lymphocyte associated protein 4)
- DCC (DCC netrin 1 receptor)
- DLST (dihydrolipoamide S-succinyltransferase)
- EGF (epidermal growth factor)
- EGFR (epidermal growth factor receptor)
- EP300 (EP300 lysine acetyltransferase)
- EPO (erythropoietin)
- EZH2 (enhancer of zeste 2 polycomb repressive complex 2 subunit)
- FHIT (fragile histidine triad diadenosine triphosphatase)
- FOLH1 (folate hydrolase 1)
- HIF1A (hypoxia inducible factor 1 subunit alpha)
- HLA-G (major histocompatibility complex, class I, G)
- IFNA1 (interferon alpha 1)
- IFNA13 (interferon alpha 13)
- IGF1 (insulin like growth factor 1)
- IL2 (interleukin 2)
- IL4 (interleukin 4)
- CXCL8 (C-X-C motif chemokine ligand 8)
- IL10 (interleukin 10)
- KDR (kinase insert domain receptor)
- KIT (KIT proto-oncogene, receptor tyrosine kinase)
- MDH2 (malate dehydrogenase 2)
- MDM2 (MDM2 proto-oncogene)
- MME (membrane metalloendopeptidase)
- MMP2 (matrix metallopeptidase 2)
- MMP9 (matrix metallopeptidase 9)
- MYO7B (myosin VIIB)
- PAX2 (paired box 2)
- PCNA (proliferating cell nuclear antigen)
- PDCD1 (programmed cell death 1)
- ABCB1 (ATP binding cassette subfamily B member 1)
- PIK3CB (phosphatidylinositol-4,5-bisphosphate 3-kinase catalytic subunit beta)
- PIK3CD (phosphatidylinositol-4,5-bisphosphate 3-kinase catalytic subunit delta)
- PIK3CG (phosphatidylinositol-4,5-bisphosphate 3-kinase catalytic subunit gamma)
- PTHLH (parathyroid hormone like hormone)
- STAT3 (signal transducer and activator of transcription 3)
- TERT (telomerase reverse transcriptase)
- TFDP2 (transcription factor Dp-2)
- TGFA (transforming growth factor alpha)
- TGFB1 (transforming growth factor beta 1)
- TNF (tumor necrosis factor)
- VDR (vitamin D receptor)
- VEGFA (vascular endothelial growth factor A)
- VIM (vimentin)
- CXCR4 (C-X-C motif chemokine receptor 4)
- TFEB (transcription factor EB)
- SLC25A11 (solute carrier family 25 member 11)
- SEC23B (SEC23 homolog B, COPII component)
- SF3B2 (splicing factor 3b subunit 2)
- FAF1 (Fas associated factor 1)
- RASSF1 (Ras association domain family member 1)
- PDZD2 (PDZ domain containing 2)
- TBC1D9 (TBC1 domain family member 9)
- RHOBTB2 (Rho related BTB domain containing 2)
- DICER1 (dicer 1, ribonuclease III)
- SF3B1 (splicing factor 3b subunit 1)
- SMUG1 (single-strand-selective monofunctional uracil-DNA glycosylase 1)
- POT1 (protection of telomeres 1)
- CD274 (CD274 molecule)
- SDHAF2 (succinate dehydrogenase complex assembly factor 2)
- STEAP3 (STEAP3 metalloreductase)
- LARP6 (La ribonucleoprotein 6, translational regulator)
- ASPSCR1 (ASPSCR1 tether for SLC2A4, UBX domain containing)
- AAGAB (alpha and gamma adaptin binding protein)
- ANAPC16 (anaphase promoting complex subunit 16)
- SLCO6A1 (solute carrier organic anion transporter family member 6A1)
- POGLUT3 (protein O-glucosyltransferase 3)
- ZNF620 (zinc finger protein 620)
- H2AZ1-DT (H2AZ1 divergent transcript)
- GSTK1 (glutathione S-transferase kappa 1)
- MALAT1 (metastasis associated lung adenocarcinoma transcript 1)
- MIR21 (microRNA 21)
- MIR210 (microRNA 210)
- LINC02068 (long independently transcribed non-coding RNA 2068)

Score below 0.1, mostly text-mined (1827):
CASP3, ESR1, HLA-A, AMACR, HPGDS, CASP8, CCK, CDKN1B, CLU, SARDH, HGF, IGFBP3, IL1B, MST1, MT-CO2, MUC1, CCL2, TIMP1, ABCG2, BHD, COL18A1, MIR126, ACTB, B2M, CTSK,
ESR2, GSK3B, MLH1, NFKB1, S100A1, SFPQ, SFRP1, SMARCB1, TIMP2, XRCC1, PAX8, CFLAR, HAVCR1, MIR200C, MIR34A, MIR429, MIR451A, HOTAIR, MTCO2P12, PARP1, APEH, BSG, CAV1, CD70, CDKN1A,
DNMT1, JAK2, SMAD4, MCL1, MKI67, MMP1, YBX1, PECAM1, SORD, TGFBI, PROM1, SDS, TMED7, HAVCR2, TICAM2, MIR141, MIR145, MIR205, MIR30A, TMED7-TICAM2, H3P10, ALB, XIAP, FAS, CYP1B1,
EIF4EBP1, EPOR, GABPA, HLA-C, IFI27, CXCR2, IL18, KRAS, LGALS3, MMP7, PDGFRB, PLAU, MAPK1, MAPK8, PSMD9, CXCL12, CIB1, ZNRD2, DCTN6, DKK3, NDRG2, MIB1, MUL1, PDCD1LG2, DAB2IP,
HEPACAM, MIR106B, MIR155, MIR200A, MIR203A, H3P23, PLIN2, ANGPT2, BAX, BRAF, CD80, CD40LG, CD68, CDH1, CDH6, CDK4, ABCC2, E2F1, EDN1, EDNRB, EPHA3, EPHB2, FABP7, XRCC6, GATA3,
HDAC1, HLA-DRB1, HMOX1, IFNB1, IL16, ITGA5, CD82, KRT19, LEP, LOXL2, MMP3, ABCC1, MSH2, MT1G, MTHFR, NEDD9, CCN3, SERPINE1, PRKN, PKM, PPARG, PRKAA1, PRKAB1, PRKCA, MAPK3,
MOK, REN, SOX2, SOX4, SPP1, AURKA, TAP1, TEK, TGFBR2, TIMP3, TLR1, TWIST1, KDM6A, RBM10, SPOP, SPINT2, KHDRBS1, FAM107A, BRD4, HILPDA, FOXP3, NDUFA13, APH1A, KRT20, TUG1,
FBXW7, BRK1, ACSS2, VTCN1, EGLN3, CBLL2, LINC01194, MIR15A, MIR221, MIR222, MIR27A, MIR338, MIR378A, MICA, AGT, ALPP, KLK3, BMP6, BNIP3, BRCA1, VPS51, CA12, CASR, CAV2, CCNB1,
CD40, CDK1, CDK2, CISH, COL11A2, MAP3K8, CLDN7, ACE, DES, EIF4E, PTK2B, FGF2, FOXM1, FOXO1, GC, GNAS, CXCR3, GPT, GRP, GSTM2, GTF2H1, HMGB1, HSPA4, ICAM1, IFNAR2,
ILK, CXCL10, KISS1, LDHA, LEPR, LHX1, SMAD2, MAGEA6, MFAP1, KITLG, MIP, NME1, NONO, NOTCH1, NTRK1, ROR2, PFN1, PLK1, POU2F2, POU5F1, PPBP, PRKAA2, PTK2, RAF1, RARB,
RNASE3, S100A9, SLC22A3, SLC22A2, SMARCA1, SST, ST14, TPM1, TPM3, TYMS, UCHL1, VCAM1, VCL, VEGFC, EZR, HMGA2, TNFRSF10B, TNFRSF10A, SQSTM1, MBD2, SOCS3, CLDN8, CBFA2T2, RBX1, MAD2L2,
SIX2, NES, SIRT1, SEC14L2, NUP62, BBC3, RPS6KA6, NOX4, ADIPOR1, DCTN4, MED15, TESC, DIABLO, SLC12A9, ACKR3, GAS5, MARCKSL1, JADE1, WLS, ARHGAP24, GATA5, LIAT1, MIR106A, MIR122, MIR125A,
MIR183, MIR195, MIR200B, MIR204, MIR206, MIR22, MIR224, MIR29B1, MIR29B2, DUXAP8, UCA1, MIR877, CD24, HOTTIP, ACR, ACVRL1, ADAM10, AGTR1, AHR, AKT2, ALOX12, ALOX15, AMPD1, ANGPT1, ANXA5,
APOE, AQP1, ASS1, ATHS, ATP1A1, BMP2, BST2, C1QBP, CALR, CASP9, RUNX3, CD34, CD47, CDH3, CDH15, CDH16, CDK7, CEBPB, COL4A3, COMT, KLF6, CREB1, CRHBP, VCAN, CST3,
CYP2D6, DEFB1, NQO1, EDNRA, EEF1A1, EGR1, EPHA2, ENG, ETFA, EWSR1, F2R, F2RL1, FCGR3A, FCGR3B, FGFR2, MLANA, FLNB, FOS, GAD1, GAS6, NR3C1, HMMR, NR4A1, HP, HRAS,
HSPA1A, HSPA1B, HSPA2, HSPA5, HTC2, TNC, IRF8, IGF2, IGFBP2, IGFBP4, CCN1, IL1A, IL2RA, IL7, IDO1, IRF1, ITGB1, JUN, KLK1, KIF22, LOX, EPCAM, MXD1, SMAD3, MAGEA2,
MCM2, MDM4, MAP3K5, CXCL9, MMP13, MRC1, MSMB, MST1R, MT1E, NBN, NELL1, NFKB2, NNMT, NT5E, P2RY1, PCDH8, PDGFA, PDK1, ENPP2, ENPP3, PDPK1, PGF, SLC25A3, PIK3R1, POLR2A,
PON1, PRKCZ, MAP2K7, PSMB6, PSMB8, PSMB9, PTBP1, PTH, PTH1R, PTPRG, REG1A, ROCK1, RPL17, RPS6, S100A10, S100B, CCL7, CCL18, SELE, SET, SFRP4, SFRP5, SH3BP2, ST3GAL4, SKP2,
SLC2A4, SLC5A2, SLC12A3, SLPI, SNAI2, SNAI1, SNCA, FSCN1, SOX9, SPARC, STRN, ADAM17, TAP2, TAFAZZIN, TCF4, TCF7L2, TRBV20OR9-2, PRDX2, TEP1, TFAP2A, TFRC, TGFB2, TGFBR1, THBS1, THRB,
TIAM1, TM7SF2, TP73, TRPC6, TTR, VEGFB, YY1, ZFX, MANF, LAP, ARID1A, RGS5, PPM1D, USO1, EIF3D, BECN1, RIPK1, ADAM9, TNFRSF6B, NRP1, NR1I2, APLN, SPHK1, NOL3, SPAG9,
SLC16A4, SLC16A3, EBAG9, PIWIL1, SLIT2, AIM2, SPATA2, DLEC1, MED12, PTPRU, G3BP1, PSME3, TRIM13, CDK2AP2, AKR1A1, IRF9, YAP1, RBM14, MCRS1, HOXB13, NXF1, POSTN, MTHFD2, NEU3, CCL27,
HPSE, PGRMC1, LILRB1, SUB1, RALBP1, IL24, RPP14, FSTL1, WIF1, KLF8, SMG1, NCOA6, KDM6B, KANK1, ARC, SNHG1, PLA2G15, QPCT, ATRNL1, CACYBP, DKK2, PDCD4, PDLIM3, ANGPTL3, DLL1,
LAMTOR2, UHRF1, OBP2A, ANGPTL4, SF3B6, MPC1, IL17D, EGLN1, TRPM7, NAT10, PACC1, MEG3, HIF1AN, KDM3A, MYDGF, RETN, SMYD2, CHPT1, RAB25, RALGAPB, KLHL1, CIP2A, CXCL16, GOLPH3, CDCP1,
FSD1, CDC73, L2HGDH, DHDDS, ZC3H12A, ASRGL1, PPP1R2C, WNT10A, CD276, MAP1LC3B, SLC25A18, FSD1L, TMPRSS13, KAT8, ACSS1, KISS1R, ACCS, RIOX2, NUDCD1, LMLN, MTDH, MUC16, EGLN2, CYTOR, UCN3,
OSR1, A2ML1, ABCA13, IL27, CASC2, MAGEA2B, NEAT1, MIRLET7D, MIR100, MIR10B, MIR130B, MIR137, MIR142, MIR144, MIR146A, MIR150, MIR17, MIR181A2, MIR182, MIR191, MIR193A, MIR199B, MIR211, MIR212, MIR215,
MIR216A, MIR23A, MIR23B, MIR29A, MIR29C, MIR30B, MIR30C2, MIR31, MIR34B, MIR96, MIR99A, MIR372, MIR384, MIR425, MIR363, MIR452, MIR489, MIR497, MIR499A, MIR509-1, MIR486-1, POU5F1P3, POU5F1P4, MIR411, MIR590,
CCR2, TEC, SYCE1L, TRAP, RBM14-RBM4, RPL17-C18orf32, RAB4B-EGLN2, GHET1, LOC110013312, LNCARSR, LNCRNA-ATB, H3P8, NAT1, NAT2, SERPINA3, AADAC, ACACA, ACAT2, ASIC2, ACLY, ACTA2, ACTG1, ACTG2, ACVR1, ACVR2B,
ACYP2, ADA, ADAM8, ADH7, ADM, ADORA1, ADORA2A, AGER, JAG1, APLNR, ABCD1, ALDH3B1, ALDH9A1, ALDOA, ALDOB, ALPI, AMBP, ANG, ANPEP, SLC25A5, ANXA6, APEX1, BIRC2, BIRC3, APLP2,
FASLG, AQP4, AQP6, ABCC6, ARG1, ARG2, RHOB, ARHGDIB, ARNT, ARR3, ARRB2, STS, ATF4, ATIC, ATP1B1, ATP5MC2, AVP, BBS2, BCL2A1, BCL2L1, BCL2L2, OPN1SW, BGLAP, CEACAM1, BNC1,
BMI1, BMP4, BMPR2, BMX, BRS3, BTG1, C5AR1, CA2, CA4, CA8, CALB1, CALCR, CALM1, CALM2, CALM3, CAPN1, CAPN2, CASP1, CAT, RUNX2, CBL, CBS, KRIT1, CCNC, CCND2,
CCND3, CCNE1, CCNG2, FLVCR2, CD1D, CD3E, CD14, CD19, MS4A1, CD28, ENTPD1, CD74, CD151, CDC20, CDC25B, CDC42, CDH2, CDH5, CDH8, CDH9, CDH11, CDH13, CDK8, CDKN1C, CDKN3,
CEACAM5, CETN1, CGB3, CEACAM3, CEACAM7, RCC1, CHEK1, CHI3L1, CHI3L2, CIRBP, CKS1B, CLN3, CLTC, CCR3, CCR4, CNR2, COL3A1, COL5A1, COL6A3, COL11A1, COL15A1, COX8A, CP, CRABP2, ATF2,
CRH, CRHR2, CRK, CRYGD, CRYZ, MAPK14, CSE1L, CSF1, CSF1R, CSNK1E, CCN2, CTNNA1, CTNND1, CTSG, CUX1, CXADR, CYLD, CYP3A5, CYP24A1, CYP27B1, DACH1, DAG1, DCN, DCR, DDC,
DDT, DECR1, DEFA1, DFFA, DKC1, DLD, DNMT3A, DNMT3B, DPP4, DRD1, DRD2, DSG2, DUSP1, DUSP9, DVL2, E2F3, ECE1, TYMP, S1PR1, EDN2, EIF4B, ELF5, ELK1, MARK2, EN2,
ENO1, ENO2, ENPEP, EPHB4, ERBB3, ERBB4, ERCC2, ERCC4, ERG, ESRRA, ESRRB, ESRRG, ETV1, F2, F2RL2, F3, F12, FBLN1, FBN1, FBN2, FGB, FGF5, FGFR1, FGFR4, FKBP1A,
FKBP1AP1, FKBP1AP2, FKBP1AP3, FKBP1AP4, FKBP4, FOXI1, FOXO3, FLNA, FLT3, FLT4, FRZB, FTH1, G6PC1, G6PD, GABPB1, GALNT2, GALNT3, GAPDH, GATM, GH1, GHR, GHRH, GHSR, GPC3, GLI1,
GLI2, GLS, GNAI1, GNAO1, GNG4, GOT2, GRK5, GPX1, GPX3, GPX4, GRB2, GRM1, GRM4, GRM5, GRPR, GSK3A, MSH6, GTF2H4, GZMB, H2AX, HAS1, HFE, HGFAC, HIC1, HK2,
HLA-B, HLA-E, HMGCR, HMGA1, FOXA1, HNRNPK, HOXA11, HOXB@, HOXB1, HOXB2, HOXB3, HOXB4, HOXB5, HOXB6, HOXB7, HOXB8, HOXB9, HOXC11, HPN, AGFG1, HRES1, PRMT1, HSD11B2, HSPB2, DNAJB1,
IAPP, IFN1@, IFNA17, IGFBP5, IGFBP6, IKBKB, IL1RN, CXCR1, IL10RA, IL11, IL13RA2, IL15, TNFRSF9, IL17A, FOXK2, INHA, INHBA, INSRR, ISG20, ITGA1, ITGA2B, ITGA7, ITGAV, ITGB2, ITGB8,
ITK, ITPR1, JUP, KHK, KIR2DL2, KIR2DL3, KLK2, KLRC1, KIFC1, KPNA2, LAG3, LAIR1, LAMA4, LAMP2, LCN1, LCN2, LDHC, LDLR, LETM1, LGALS1, LGALS3BP, LIFR, LIG1, LMNA, LNPEP,
LRP2, LRPAP1, LSAMP, SMAD5, MAGEA4, MAGEA9, MAGEB2, MAOB, MAT2A, MB, MCAM, MCM3, MCM4, MCM5, MCM6, MGMT, MGP, MIF, MAP3K9, KMT2A, NR3C2, MMP11, MMP14, MMP16, MSH3,
MT1A, MT1H, MT1M, MTAP, MT-CO1, MT-ND3, MTNR1A, MUC3A, MMUT, MYCL, MYCN, MYH9, MYL2, NCAM1, NDUFS1, NEDD8, NEFH, NEK1, NELL2, NEU1, NFATC1, NFIA, NFIC, NGFR, NME2,
NOS1, NOS2, NPY, NOTCH3, NPM1, NPTX2, NUCB2, TNFRSF11B, SLC67A1, OVOL1, PAEP, PAFAH1B1, PRDX1, PCBP2, SERPINA5, CHMP1A, PDC, PDGFRA, PDZK1, PGR, PIM1, PIK3R2, PIN1, PIP, PITX1,
PITX2, PLAUR, PLCL1, PLD2, PLG, PLOD2, PLXNB1, PMAIP1, PML, PMS2, POU3F2, PPARA, PRKAR1A, PRKCB, PRKCH, PRKDC, PRKX, PRNP, KLK7, PRSS8, KLK10, PSEN1, PSG2, PYY, PSMD10,
PTCH1, PTGER4, PTPN6, PTPRC, PTPRZ1, PXN, PYCR1, RAB5A, RAC1, RAG2, RAN, RAP1B, RAP1GAP, RAP2A, RAP2B, RARRES1, RB1, KDM5A, RBP1, RBP2, RBP4, RCVRN, RHO, RIT2, RING1,
RIT1, RNPEP, ROBO1, RPE65, RPS6KB1, RPS15A, RRM2, RXRA, RXRG, S100A4, S100A5, S100A8, S100A11, S100A12, SAG, MAPK12, SATB1, SCNN1B, SRL, CCL11, CCL22, CXCL11, CXCL5, SEA, SELP,
SEMG1, SELENOW, SH3GL2, FBXW4, SHOX2, ST3GAL2, SLC2A2, SLC2A3, SLC3A2, SLC6A3, SLC6A8, SLC8A1, SLC9A1, SLC15A1, SMARCA4, SMN1, SMN2, SOAT1, SOX5, SPAG4, SPG7, SPINK1, SPINT1, SRPK1, STAT1,
STAT5A, STAT5B, STAT6, STC1, STK3, SYT1, MAP3K7, TAPBP, TCEA1, TBX3, TCF3, ZEB1, TCF21, TERC, TERF1, TERF2, TFAP2B, NR2F2, TGFBR3, TIE1, TIMP4, TLR3, TLR4, TMSB4X, TP53BP2,
TPBG, TPD52, TPT1, CRISP2, TRAF1, TRAF6, TRPC4, TSG101, TUFM, TYK2, UCN, UCP1, UGT1A, NR1H2, UQCRFS1, USP1, UVRAG, VASP, VBP1, VIP, TRPV1, VTN, NSD2, WNT2, WNT7A,
WNT11, WT1, XIST, XPO1, XRCC4, ZBTB17, PRDM2, BSND, FZD5, ST8SIA4, AIMP2, ARHGEF5, KAT6A, CUBN, CUL5, FGF23, KMT2D, SLC7A5, CDR3, CHAF1B, KDM5D, H4C9, EOMES, FZD7, FZD8,
H4C1, H4C4, H4C6, H4C12, H4C11, H4C3, H4C8, H4C2, H4C5, H4C13, H4C14, MAD1L1, SPARCL1, NR0B2, CAVIN2, CUL2, CUL1, OGT, PPFIA4, YBX3, APOL1, MKNK1, TNFSF11, TP63, RTCA,
AKR1C3, SOCS1, DYNLL1, IRS2, EIF3C, SLC4A4, PEA15, ABCC3, TNFSF13, TNFSF12, DLK1, NRP2, CCN4, CDK5R1, PER2, ARHGEF7, TIMELESS, FOXH1, HSPB3, SELENBP1, LIMD1, F2RL3, PIAS2, CLDN1, SART1,
RGN, LATS1, NEURL1, PCSK7, TMSB10, DCLK1, LRRFIP1, AURKB, XPR1, MTA2, MAGI1, MSC, KLF4, TRIP11, TRIP10, CNOT8, TCEAL1, KL, NHERF1, NRXN3, TSIX, GRAP2, NTN1, NCR1, GSTO1,
EIF2AK3, FHL5, RASAL2, NAPSA, MAGED1, ADAMTS2, ADAMTS1, GAL3ST1, GDF15, TBPL1, SCAMP1, TP53I3, BCAR1, APOBEC3B, KIF20B, WTAP, RIN1, KLK4, SDC3, UBE3C, DCAF1, HDAC9, KMT2B, PCLAF, RAPGEF5,
MAML1, GAB2, TNFSF15, NR1I3, RCE1, SCO2, AKT3, SRA1, HDAC6, BCL2L11, GNE, CHAF1A, AP1M2, ABCB6, SGK2, ARL4C, OPTN, NAMPT, MBNL2, PLIN3, STX6, SPRY2, ZMPSTE24, STAG1, DLEU1,
TNIP1, CNPY2, TUBB3, MYL9, RACK1, GPNMB, ATG7, RNASEH2A, ANP32B, SPTLC1, SLC34A2, NPC2, AHSA1, P3H4, RBCK1, IGF2BP1, IGF2BP3, CXCR6, GNA13, TNFSF13B, EBP, USP39, HSPH1, PDE10A, ADAM28,
PPARGC1A, STIP1, CKAP4, FERMT2, GCN1, COPS5, KLK11, TPPP, ESM1, HNRNPUL1, PTPRT, TBC1D8, CORO1A, PSIP1, BAZ1A, MAP4K1, CHEK2, PARK7, ACKR5, ACOT7, VASH1, MLXIP, PLA2R1, SIRT2, DKK1,
SPEN, ZNF609, AVL9, KDM4C, MCF2L, PPP1R13B, SIRT3, KCNH4, HEY1, TRAM1, MACF1, DAAM2, CABIN1, SRRM2, CORO1C, TMEFF2, SGK3, CADM1, C3CER1, MXRA5, RNF19A, RWDD3, KANK2, LRIG1, CHD5,
POLDIP2, PRPF31, INTS1, DGCR5, PHGDH, FBXO22, ANKRD2, LATS2, LAT, PELP1, NSG1, B3GAT1, DKK4, HSPB7, AGO2, PCDH17, RBMS3, STK39, SGSM3, HTRA2, PCLO, IGHV1-12, TMEM176B, NOB1, COMMD5,
HIPK2, UBE2T, PYCARD, MYLIP, CARD10, TFCP2L1, SENP1, CNOT7, GPSM2, UBIAD1, PSAT1, NOP53, CD209, DEF6, GEMIN4, DERL2, GAL, CHCHD2, ING4, SDF4, EGFL7, LEF1, NUSAP1, TLR7, TNFRSF12A,
ZBTB7A, ANGPT4, SFMBT1, SIRT6, GDE1, TRIM33, NUB1, RAB23, WWOX, RSF1, CDHR5, TREM2, UGT1A1, TMED9, XAF1, PPP1R12C, ERCC6L, ESRP1, ANKHD1, SARS2, RNF125, PINX1, TMEM45A, CEP55, MAP1S,
IMP3, QRSL1, RNF121, LAPTM4B, SAGE1, KCNQ1DN, RBM38, PNRC2, NLRP2, CCAR1, PAG1, CAND1, CMAS, SULF2, SLC50A1, PDGFC, SUSD2, PARD3, TRPV5, METTL3, TWNK, PANX2, MUC13, PNO1, FAM20C,
CHMP1B, MAN1C1, ZMIZ1, SLC39A10, CEMIP, DANCR, RAB22A, SCYL1, STAMBPL1, ARRDC3, FNIP2, EP400, TRIB3, HAMP, MUC3B, LY6G6D, HIVEP3, SAV1, FKBP10, ERAP2, ROBO3, COP1, HIF3A, GORASP1, COPS7B,
SMURF2, TNS3, DDX31, USP46, CENPH, MRPL41, ACD, WNK1, ZSCAN18, MAPKAP1, BHLHE41, HMGN5, SLC52A2, ADIPOR2, NDNF, MCPH1, RTL10, ZNF419, CLIP4, AGMAT, CAMKMT, NANOG, ESRP2, RNF34, FBXO11,
SCUBE1, PDGFD, TET1, CXXC4, KCNIP4, SLC35G2, TXNDC5, NUF2, RASSF5, SOX7, SESN2, JAM3, SETDB2, CCDC8, MAGT1, MINDY4, TCHP, RPAIN, AKT1S1, SYVN1, MAK16, NT5C1A, SPZ1, PYROXD2, C19orf48P,
CORO6, UBASH3B, SNHG7, SNHG12, SSH2, WNT3A, IL33, IGFN1, DERL3, MTG1, ARRDC1, DNER, HAUS8, TTYH2, HTRA3, TP53INP1, FNIP1, PRRT2, MED8, TRIM9, NLRP3, MAL2, CTHRC1, FOXP4, LRRC3B,
CMTM5, TWIST2, GSTO2, CYP2R1, TMEM52B, H4C16, TSACC, RBM45, KCNH8, ZFP42, UBE2QL1, CIBAR1, UNC5D, RALYL, MUC17, SELENOM, UBE2F, KRT72, SRXN1, PWAR1, TTBK2, DIRAS1, SYT6, PROM2, GPBAR1,
BTLA, SPINK13, AMOT, SPAAR, ASS1P3, CCDC60, SLFN5, DNAJB8, RASSF6, GLIS3, DNAJB1P1, TXLNA, TET3, SLC39A11, C4orf46, PRSS55, NRK, UNC5B, SKA1, MARCHF8, KDM1B, SCUBE3, FNDC5, RICTOR, CADM2,
NCR3, KLHL35, CISD3, SNHG15, DLX6-AS1, SACK1H, TRIM59, RAB37, TREML3P, ACTBL2, LINC01193, TMIGD1, FENDRR, MIRLET7B, MIRLET7C, MIRLET7F2, MIRLET7I, MIR107, MIR10A, MIR124-3, MIR129-2, MIR132, MIR134, MIR136, MIR143,
MIR148A, MIR154, MIR15B, MIR184, MIR186, MIR192, MIR196A1, MIR196A2, MIR198, MIR217, MIR223, MIR24-1, MIR24-2, MIR26B, MIR28, MIR30C1, MIR30D, MIR33A, MIR34C, MIR17HG, TNFSF12-TNFSF13, POTEKP, XRCC6P5, MIR133B, MIR302C,
MIR328, MIR335, MIR337, MIR342, MIR346, MIR373, MIR375, MIR376A1, DUXAP9, H4C15, MIR362, MIR20B, HNP1, MIR488, MIR490, MIR146B, MIR495, MIR193B, MIR505, MIR508, MIR510, KLKP1, MIR455, POTEM, SNHG6,
H3P16, PIK3CD-AS1, MIR9-2HG, CXADRP1, MIR539, MIR572, MIR588, MIR613, MIR622, MIR630, MIR646, MIR660, MIR663A, MAGED4, MAGEA9B, DEFA1B, NBAT1, MIR766, CDKN2B-AS1, OCTN3, VTRNA2-1, MIR216B, MIR942, MIR708, MIR543,
EGOT, LINC00887, KIR2DS2, FILNC1, UBAC2-AS1, MIR1233-1, MIR1291, MIR1236, FTX, MIR1260B, THORLNC, GIHCG, EGFR-AS1, TRIM52-AS1, LOC100507703, TMX2-CTNND1, BCL2L2-PABPN1, COMETT, PANDAR, ZFPM2-AS1, TPTEP2-CSNK1E, LNCSRLR, LOC110806263, MNS16A, LINC02605,
H3P42, H3P47

Disease: Renal Cell Carcinoma
UMLS: C0007134
